Gene list: PMC4521181-oncsis201520x8.pdf-41-ZNF654 ZNF654
Species: Homo sapiens
Database: Enrichr library Rummagene transcription factors
Study: PMC4521181
Set type: gene sets mined from supplementary tables of open-access papers
Resource: https://rummagene.com/

Genes (75):
- ADGRF5 (adhesion G protein-coupled receptor F5)
- ADGRL3 (adhesion G protein-coupled receptor L3)
- ANGPTL1 (angiopoietin like 1)
- ANKRD2 (ankyrin repeat domain 2)
- ARL6IP6 (ARF like GTPase 6 interacting protein 6)
- ATP9A (ATPase phospholipid transporting 9A)
- BPNT2 (3'(2'), 5'-bisphosphate nucleotidase 2)
- BTBD6 (BTB domain containing 6)
- CCDC54 (coiled-coil domain containing 54)
- CLCN3 (Cl-/H+ antiporter 3)
- CT55 (cancer/testis antigen 55)
- CTDSP1 (CTD small phosphatase 1)
- DHX8 (DEAH-box helicase 8)
- DLG2 (discs large MAGUK scaffold protein 2)
- DNAJC24 (DnaJ heat shock protein family (Hsp40) member C24)
- DRC2 (dynein regulatory complex subunit 2)
- ENTREP3 (endosomal transmembrane epsin interactor 3)
- ERCC6L (ERCC excision repair 6 like DNA helicase)
- FBXW10 (F-box and WD repeat domain containing 10)
- FBXW10B (F-box and WD repeat domain containing 10B)
- FEV (FEV transcription factor, ETS family member)
- FOXL1 (forkhead box L1)
- GPX2 (glutathione peroxidase 2)
- GSC (goosecoid homeobox)
- HIF1A (hypoxia inducible factor 1 subunit alpha)
- IAPP (islet amyloid polypeptide)
- KLHL34 (kelch like family member 34)
- KRI1 (KRI1 homolog)
- LRTM2 (leucine rich repeat transmembrane protein 2)
- MED6 (mediator complex subunit 6)
- MFAP3 (microfibril associated protein 3)
- MMP19 (matrix metallopeptidase 19)
- MSX1 (msh homeobox 1)
- MTMR7 (myotubularin related protein 7)
- MYBBP1A (MYB binding protein 1a)
- MYH3 (myosin heavy chain 3)
- NBAS (NBAS subunit of NRZ tethering complex)
- NEK2 (NIMA related kinase 2)
- NFKB1 (nuclear factor kappa B subunit 1)
- NKAIN3 (sodium/potassium transporting ATPase interacting 3)
- OR52A5 (olfactory receptor family 52 subfamily A member 5)
- PCBP4 (poly(rC) binding protein 4)
- PHF13 (PHD finger protein 13)
- PRIMA1 (proline rich membrane anchor 1)
- PTX3 (pentraxin 3)
- RAB11FIP5 (RAB11 family interacting protein 5)
- RASSF2 (Ras association domain family member 2)
- RNF19A (ring finger protein 19A, RBR E3 ubiquitin protein ligase)
- RPL14 (ribosomal protein L14)
- RPS19 (ribosomal protein S19)
- RTL8A (retrotransposon Gag like 8A)
- RTL8B (retrotransposon Gag like 8B)
- RTL8C (retrotransposon Gag like 8C)
- SEC24D (SEC24 homolog D, COPII component)
- SH3RF1 (SH3 domain containing ring finger 1)
- SLC35F5 (solute carrier family 35 member F5)
- SNED1 (sushi, nidogen and EGF like domains 1)
- TBX5 (T-box transcription factor 5)
- TGOLN2 (trans-golgi network protein 2)
- TMEM14A (transmembrane protein 14A)
- TMEM177 (transmembrane protein 177)
- TOX (thymocyte selection associated high mobility group box)
- TRIM40 (tripartite motif containing 40)
- TSR1 (TSR1 ribosome maturation factor)
- UBXN1 (UBX domain protein 1)
- USP6NL (USP6 N-terminal like)
- USP7 (ubiquitin specific peptidase 7)
- VEGFB (vascular endothelial growth factor B)
- VRK2 (VRK serine/threonine kinase 2)
- WNT8A (Wnt family member 8A)
- XRCC1 (X-ray repair cross complementing 1)
- YTHDF3 (YTH N6-methyladenosine RNA binding protein F3)
- ZNF142 (zinc finger protein 142)
- ZNF250 (zinc finger protein 250)
- ZNF768 (zinc finger protein 768)
